Organism: Homo sapiens
Source: Harmonizome dataset GO Biological Process Annotations 2015
Set type: biological process

Genes (14):
SPP1 ADAM8 PPARGC1B LRP6 SYK DCSTAMP TNFSF11 MC4R LTBP3 CA2 FSHB ATP6AP1 TMEM64 TFRC

Set: positive regulation of bone remodeling
Any process that activates or increases the frequency, rate or extent of bone remodeling. (Gene Ontology, GO_0046852)
Link: http://amigo.geneontology.org/amigo/term/GO:0046852
